Cell type: T helper 17(Th17) cell, Liver
Species: Homo sapiens
Database: CellMarker 2.0
Cell Ontology: CL:0000899
Papers: Liver Immune Profiling Reveals Pathogenesisand Therapeutics for Biliary Atresia. Cell 2020 (PMID 33248023)
Tissue: Liver
Condition: normal

Marker genes (4):
- IL23R (interleukin 23 receptor): experiment (PMID 33248023)
- RORA (RAR related orphan receptor A): experiment (PMID 33248023)
- CCR6 (C-C motif chemokine receptor 6): experiment (PMID 33248023)
- RORC (RAR related orphan receptor C): experiment (PMID 33248023)
